Organism: Rattus norvegicus
Source: Alliance of Genome Resources disease annotations
Further genes annotated only to more specific terms: 383
Evidence codes: IAGP association of genotype and phenotype; IDA direct assay; IEA electronic annotation; IEP expression pattern; IMP mutant phenotype

Associated genes (392):
- Rgs8: marker, IEP PMID:12358788
- Emc10: implicated via orthology, IEA based on EMC10 (Hsa)
- Kcna10: implicated via orthology, IEA based on Sh (Dme)
- Nrg1: marker, IEP PMID:28350885; IEP PMID:22158510
- Pum1: implicated via orthology, IEA based on PUM1 (Hsa)
- Piga: implicated via orthology, IEA based on PIGA (Hsa)
- Rgs10: marker, IEP PMID:12358788
- Otud7a: implicated via orthology, IEA based on OTUD7A (Hsa)
- Il1rn: implicated via orthology, IEA based on IL1RN (Hsa)
- Atp4a: implicated via orthology, IEA based on Atpα (Dme)
- Hectd4: implicated via orthology, IEA based on HECTD4 (Hsa)
- Cit: implicated, IAGP PMID:10219263; IAGP (Cit<fhJjlo>) PMID:10219263
- Gad1: implicated via orthology, IEA based on gad1b (Dre), unc-25 (Cel) | marker, IEP PMID:14620876
- Slc12a4: implicated via orthology, IEA based on kcc (Dme)
- Kcnt1 (potassium sodium-activated channel subfamily T member 1): implicated via orthology, IEA based on SLO2 (Dme)
- Depdc5: implicated via orthology, IEA based on depdc5 (Dre)
- Slc12a3: implicated via orthology, IEA based on Ncc69 (Dme)
- Tnfrsf1a (TNF receptor superfamily member 1A): marker, IEP PMID:23333565
- Scn7a: implicated via orthology, IEA based on para (Dme), scn1lab (Dre)
- Xrcc1: marker, IEP PMID:15854596
- Unc13a: implicated via orthology, IEA based on unc-13 (Dme)
- Avp: implicated, IDA PMID:12438923
- Spp1: implicated, IDA PMID:12132583
- Hdac2: marker, IEP PMID:21987499
- Syt1: marker, IEP PMID:8872307
- Rab3b: implicated via orthology, IEA based on rab-3 (Cel)
- Arnt2: implicated via orthology, IEA based on ARNT2 (Hsa)
- Bdkrb2: implicated, IDA PMID:12746865
- Ndel1: implicated via orthology, IEA based on nud-2 (Cel)
- Ccnb1 (cyclin B1): marker, IEP PMID:16242239
- Ptprz1: marker, IEP PMID:14637091
- Ppfibp1: implicated via orthology, IEA based on PPFIBP1 (Hsa)
- Ripk1: implicated, IMP PMID:32308116
- Syn2: implicated via orthology, IEA based on Syn2 (Mmu)
- Chd2: implicated via orthology, IEA based on chd2 (Dre)
- Pi4k2a: implicated via orthology, IEA based on PI4K2A (Hsa)
- Atp1b4: implicated via orthology, IEA based on nrv2 (Dme)
- Marcksl1: marker, IEP PMID:11054811
- Slc1a3 (solute carrier family 1 member 3): implicated via orthology, IEA based on Eaat1 (Dme)
- C1qa (complement C1q A chain): implicated via orthology, IEA based on C1qa (Mmu)
- Ago1: implicated via orthology, IEA based on AGO1 (Hsa)
- Slc1a5: implicated via orthology, IEA based on Eaat1 (Dme)
- Sptan1: implicated via orthology, IEA based on SPTAN1 (Hsa)
- Slc1a7: implicated via orthology, IEA based on Eaat1 (Dme)
- Cacna1b: implicated via orthology, IEA based on CACNA1B (Hsa), cac (Dme)
- Stxbp1: implicated via orthology, IEA based on stxbp1b (Dre)
- Pawr (pro-apoptotic WT1 regulator): marker, IEP PMID:10349840
- Trio: implicated via orthology, IEA based on unc-73 (Cel)
- Pde4a: marker, IEP PMID:16190900
- Scn8a: implicated via orthology, IEA based on Scn8a (Mmu), para (Dme)
- Mecp2 (methyl CpG binding protein 2): marker, IEP PMID:12123686
- Gabrr1: implicated via orthology, IEA based on unc-49 (Cel)
- Nr1i2: marker, IEP PMID:28303499
- L1cam: implicated via orthology, IEA based on Nrg (Dme)
- Itga7 (integrin subunit alpha 7): implicated via orthology, IEA based on ina-1 (Cel)
- Atp1b1: implicated via orthology, IEA based on nrv2 (Dme)
- Mbd1: marker, IEP PMID:12123686
- Tacr3 (tachykinin receptor 3): marker, IEP PMID:7898759
- Nos1: implicated via orthology, IEA based on Nos (Dme)
- Kcnh6: implicated via orthology, IEA based on sei (Dme)
- C7: implicated, IDA PMID:12574424
- Atp1a2: implicated via orthology, IEA based on Atpα (Dme)
- Rgs4: marker, IEP PMID:12358788 | implicated, IDA PMID:28320185
- Gria1: marker, IEP PMID:19154779; IEP PMID:19666089 | implicated via orthology, IEA based on GRIA1 (Hsa)
- Alg14: implicated via orthology, IEA based on ALG14 (Hsa)
- Bex3: marker, IEP PMID:12873743
- Snip1: implicated via orthology, IEA based on SNIP1 (Hsa)
- Pnpo: implicated via orthology, IEA based on pnpo (Dre)
- Th: marker, IEP PMID:19605093
- Scn3a: implicated via orthology, IEA based on para (Dme), scn1lab (Dre)
- Phf21a: implicated via orthology, IEA based on PHF21A (Hsa)
- Scn9a (sodium voltage-gated channel alpha subunit 9): implicated via orthology, IEA based on para (Dme), scn1lab (Dre)
- Pigh: implicated via orthology, IEA based on PIGH (Hsa)
- Arx: implicated via orthology, IEA based on arxa (Dre)
- Fos: marker, IEP PMID:25466986; IEP PMID:29478811; IEP PMID:37598353
- Wnt2: marker, IEP PMID:14625142
- Fosl1: marker, IEP PMID:11488404
- Nf2: marker, IEP PMID:16468657
- Map3k5: marker, IEP PMID:12786973
- mt-Cytb: marker, IEP PMID:15698621
- Bid: marker, IEP PMID:11493022
- Pigm: implicated via orthology, IEA based on PIGM (Hsa)
- Cntnap2: implicated, IMP (Cntnap2<em1Sage>) PMID:28364455; IMP PMID:28364455
- Mrps12: implicated via orthology, IEA based on tko (Dme)
- Nrros: implicated via orthology, IEA based on NRROS (Hsa)
- Exoc8: implicated via orthology, IEA based on EXOC8 (Hsa)
- Slc12a1: implicated via orthology, IEA based on Ncc69 (Dme)
- Tmtc3: implicated via orthology, IEA based on Tmtc3 (Dme)
- Atp1b3: implicated via orthology, IEA based on nrv2 (Dme)
- Camk2d: implicated, IAGP PMID:20638246
- Eef1a1: implicated via orthology, IEA based on TEF2 (Sce)
- Scamp5 (secretory carrier membrane protein 5): implicated via orthology, IEA based on Scamp5 (Mmu)
- Abcb1a: implicated via orthology, IEA based on ABCB1 (Hsa) | marker, IEP PMID:28303499
- Grik5: implicated, IMP PMID:12080343
- Slc1a1 (solute carrier family 1 member 1): implicated via orthology, IEA based on Eaat1 (Dme)
- C18h18orf32: implicated via orthology, IEA based on C18orf32 (Hsa)
- Slc25a5-ps11: implicated via orthology, IEA based on sesB (Dme)
- Gad2: implicated via orthology, IEA based on Gad2 (Mmu), unc-25 (Cel) | marker, IEP PMID:14620876
- Qars1: implicated via orthology, IEA based on QARS1 (Hsa)
- Arc (activity-regulated cytoskeleton-associated protein): marker, IEP PMID:23744421
- Itga6: implicated via orthology, IEA based on ina-1 (Cel)
- mt-Nd6: implicated via orthology, IEA based on MT-ND6 (Hsa)
- Azgp1: marker, IEP PMID:28576733
- Dmd (dystrophin): marker, IEP PMID:9539217
- Slc25a5: implicated via orthology, IEA based on sesB (Dme)
- Got2: marker, IEP PMID:24373994
- Mbd2: marker, IEP PMID:12123686
- Got1: marker, IEP PMID:24373994
- Aif1 (allograft inflammatory factor 1): marker, IEP PMID:16635480
- Grin2b: marker, IEP PMID:19154779 | implicated via orthology, IEA based on Nmdar2 (Dme)
- Ext2: implicated via orthology, IEA based on EXT2 (Hsa)
- Cdk5r1: implicated via orthology, IEA based on cdka-1 (Cel)
- Nacc1: implicated via orthology, IEA based on NACC1 (Hsa)
- Gap43 (growth associated protein 43): marker, IEP PMID:11054811
- Atp6v1b2: implicated via orthology, IEA based on Atp6v1b2 (Mmu), Vha55 (Dme)
- Vtn: marker, IEP PMID:8721676
- Nos2: implicated via orthology, IEA based on Nos (Dme), Nos2 (Mmu)
- Casp1: implicated, IMP PMID:16886979
- Itga3: implicated via orthology, IEA based on ina-1 (Cel)
- Tph2: marker, IEP PMID:22826223
- Ache: implicated via orthology, IEA based on ACHE (Hsa)
- Dync1h1: implicated via orthology, IEA based on dhc-1 (Cel)
- Kcnt2: implicated via orthology, IEA based on SLO2 (Dme)
- Atp6v0a1: implicated via orthology, IEA based on ATP6V0A1 (Hsa)
- Uqcrfs1: marker, IEP PMID:15730530
- Kcnh2: implicated via orthology, IEA based on sei (Dme)
- Abcc2: implicated, IMP PMID:12663688
- Slc12a2: implicated, IMP PMID:16227993 | implicated via orthology, IEA based on Ncc69 (Dme)
- Dcx: implicated, IMP PMID:20164125
- Hcn1: marker, IEP PMID:15837575; IEP PMID:17988239
- Bdnf (brain-derived neurotrophic factor): marker, IEP PMID:22826223 | implicated, IDA PMID:17041593
- Il1b: implicated, IDA PMID:16393156 | marker, IEP PMID:28303499; IEP PMID:16886979
- Scn11a: implicated via orthology, IEA based on para (Dme)
- Kcnh5: implicated via orthology, IEA based on eag (Dme)
- Grik2: implicated via orthology, IEA based on GRIK2 (Hsa)
- Cacna2d2: implicated via orthology, IEA based on Cacna2d2 (Mmu)
- Nr3c1: marker, IEP PMID:20113635
- Cdyl: implicated via orthology, IEA based on Cdyl (Mmu)
- Ddit3: marker, IEP PMID:25219120
- Ptgs2: marker, IEP PMID:17827730; IEP PMID:22826223
- Scn5a (sodium voltage-gated channel alpha subunit 5): implicated via orthology, IEA based on para (Dme)
- Dhps: implicated via orthology, IEA based on DHPS (Hsa)
- Ntrk2: implicated, IDA PMID:29408225 | marker, IEP PMID:17041593
- Cacna1d: marker, IEP PMID:25556199
- Vdac2: implicated, IDA PMID:17893921
- Aldh7a1: implicated via orthology, IEA based on aldh7a1 (Dre)
- Scn1a: implicated, IMP PMID:20410126; IMP (Scn1a<m1Kyo>) PMID:20410126; IMP (Scn1a<m2Kyo>) PMID:20410126 | implicated via orthology, IEA based on para (Dme), scn1lab (Dre)
- Apaf1: implicated, IDA PMID:11753565
- Fas: marker, IEP PMID:11435933
- Gjb6: marker, IEP PMID:23149765
- Slc25a5-ps9: implicated via orthology, IEA based on sesB (Dme)
- Tsc2: implicated via orthology, IEA based on TSC2 (Hsa)
- Apex1: marker, IEP PMID:15854596
- Dusp6: marker, IEP PMID:15496935; IEP PMID:8626780
- Tnfrsf1b: marker, IEP PMID:23333565
- Nfasc: implicated via orthology, IEA based on Nrg (Dme)
- Ank2: implicated via orthology, IEA based on Ank2 (Dme)
- Atp1b2: implicated via orthology, IEA based on nrv2 (Dme)
- Scn2a: implicated via orthology, IEA based on para (Dme), scn1lab (Dre)
- Kcna3: implicated via orthology, IEA based on Sh (Dme)
- Kcna1: implicated via orthology, IEA based on Kcna1 (Mmu), Sh (Dme)
- Dhx9: implicated via orthology, IEA based on mle (Dme)
- Adamts1: marker, IEP PMID:12379262
- Rasgrf1: marker, IEP PMID:23200899
- Trappc4: implicated via orthology, IEA based on TRAPPC4 (Hsa)
- Cpsf3 (cleavage and polyadenylation specific factor 3): implicated via orthology, IEA based on CPSF3 (Hsa)
- Ccnd1: marker, IEP PMID:16696308
- Nsrp1: implicated via orthology, IEA based on NSRP1 (Hsa)
- Grin2c: implicated via orthology, IEA based on Nmdar2 (Dme)
- Atn1: implicated via orthology, IEA based on ATN1 (Hsa)
- Kif4a: implicated via orthology, IEA based on Klp3A (Dme)
- Npy1r: marker, IEP PMID:10521595
- Rrm1: marker, IEP PMID:15725396
- Gabrb3: implicated via orthology, IEA based on gabrb3 (Dre)
- Mt3: marker, IEP PMID:23266720
- Cdk5r2: implicated via orthology, IEA based on cdka-1 (Cel)
- Fgfr1: marker, IEP PMID:8072686
- Bag3 (BAG cochaperone 3): marker, IEP PMID:12085992
- Top1mt: implicated via orthology, IEA based on Top1 (Dme)
- Marcks: marker, IEP PMID:11054811
- Tbc1d24 (TBC1 domain family, member 24): implicated via orthology, IEA based on TBC1D24 (Hsa)
- Ptpn23: implicated via orthology, IEA based on PTPN23 (Hsa)
- Atp4b: implicated via orthology, IEA based on nrv2 (Dme)
- Rab3d: implicated via orthology, IEA based on rab-3 (Cel)
- Mapt: implicated, IDA PMID:28595035
- Eef1a2: implicated via orthology, IEA based on TEF2 (Sce), eef1a2 (Dre)
- Ywhab: implicated, IDA PMID:12786973
- Nfe2l2: implicated, IDA PMID:24333359
- Slc12a6: implicated via orthology, IEA based on kcc (Dme)
- Fcgr2al1: implicated via orthology, IEA based on FCGR2A (Hsa)
- Bsn: implicated via orthology, IEA based on Bsn (Mmu)
- Slc24a4: implicated via orthology, IEA based on zyd (Dme)
- Top1: implicated via orthology, IEA based on Top1 (Dme)
- Unc13b: implicated via orthology, IEA based on unc-13 (Dme)
- Rhog: implicated via orthology, IEA based on mig-2 (Cel)
- Sbf1: implicated via orthology, IEA based on Sbf (Dme)
- Reg3b: marker, IEP PMID:21093549
- Bcl2l2: marker, IEP PMID:11403928
- Dll1: implicated via orthology, IEA based on DLL1 (Hsa)
- Slc25a4: implicated via orthology, IEA based on sesB (Dme)
- Fcgr3a: implicated via orthology, IEA based on FCGR3A (Hsa)
- Glud1: marker, IEP PMID:11240587
- Slc12a5: implicated via orthology, IEA based on Slc12a5 (Mmu), kcc (Dme)
- Rela: marker, IEP PMID:28303499
- Bdkrb1: implicated, IDA PMID:12746865
- Slc12a7: implicated via orthology, IEA based on kcc (Dme)
- S100b: marker, IEP PMID:15464860; IEP PMID:21402140
- Il6: marker, IEP PMID:28303499
- Bad (BCL2-associated agonist of cell death): marker, IEP PMID:15968425
- Nars1: implicated via orthology, IEA based on NARS1 (Hsa)
- Diaph1: implicated via orthology, IEA based on DIAPH1 (Hsa)
- Nrgn: marker, IEP PMID:11054811
- Npy5r (neuropeptide Y receptor Y5): implicated via orthology, IEA based on NPY5R (Hsa) | implicated, IMP PMID:9212103
- Nus1: implicated via orthology, IEA based on Tango14 (Dme)
- Srebf2: marker, IEP PMID:19124072
- Penk: marker, IEP PMID:7898641
- Exoc7: implicated via orthology, IEA based on EXOC7 (Hsa)
- Rac2 (Rac family small GTPase 2): implicated via orthology, IEA based on ced-10 (Cel)
- Nsf: implicated via orthology, IEA based on comt (Dme)
- Slc6a1: marker, IEP PMID:12196583
- Pigu: implicated via orthology, IEA based on PIGU (Hsa)
- Gabrr3: implicated via orthology, IEA based on unc-49 (Cel)
- Mif: implicated, IDA PMID:20626060
- Eml1: implicated, IAGP (Eml1<tish>) PMID:9236234; IAGP PMID:9236234
- Ncdn: implicated via orthology, IEA based on NCDN (Hsa)
- Etnk2: implicated via orthology, IEA based on CKI1 (Sce), eas (Dme)
- Hes1: implicated, IMP PMID:23928226
- Slc13a5: implicated via orthology, IEA based on Indy (Dme)
- Nr4a2: marker, IEP PMID:9221923
- Gdnf: implicated via orthology, IEA based on GDNF (Hsa)
- Eef1a1l1: implicated via orthology, IEA based on TEF2 (Sce)
- Mib1: implicated via orthology, IEA based on mib1 (Dre)
- Slc1a4: implicated via orthology, IEA based on Eaat1 (Dme)
- Egr1: marker, IEP PMID:23744421
- Abat: implicated, IMP PMID:20109543; IDA PMID:21935729; IDA PMID:2753001
- Bmp4: marker, IEP PMID:17286956 | marker via orthology, IEA based on BMP4 (Hsa)
- Nbea: implicated via orthology, IEA based on NBEA (Hsa)
- Wasf1: implicated via orthology, IEA based on WASF1 (Hsa)
- Slc6a11: marker, IEP PMID:17408599
- Dkk1: implicated, IMP PMID:17437412
- Clcn3: implicated via orthology, IEA based on CLCN3 (Hsa)
- Chl1 (cell adhesion molecule L1-like): implicated via orthology, IEA based on Nrg (Dme)
- Ube3a: implicated via orthology, IEA based on UBE3A (Hsa), Ube3a (Dme)
- Ptn: marker, IEP PMID:8453763
- Neurl1: marker, IEP PMID:12213446
- Ccr5: implicated, IMP PMID:20940264
- Brat1: implicated via orthology, IEA based on BRAT1 (Hsa)
- Smo: marker, IEP PMID:16197497
- Eno2: marker, IEP PMID:15464860
- Atp1a3: implicated via orthology, IEA based on ATP1A3 (Hsa), Atpα (Dme)
- Mir494: implicated, IDA PMID:32308116
- Etnk1: implicated via orthology, IEA based on CKI1 (Sce), eas (Dme)
- Il6r: marker, IEP PMID:12591161
- Kcna6: implicated via orthology, IEA based on Sh (Dme)
- Celf2: implicated via orthology, IEA based on celf2 (Dre)
- Mir125a: implicated, IDA PMID:31490757
- Gabbr1: implicated, IDA PMID:15153780 | marker, IEP PMID:19054408
- Tnik: implicated via orthology, IEA based on mig-15 (Cel)
- Cox7a1: implicated via orthology, IEA based on COX7A (Dme)
- Lrp1: implicated via orthology, IEA based on LRP1 (Dme)
- Shq1: implicated via orthology, IEA based on SHQ1 (Hsa)
- Atp1a1: implicated via orthology, IEA based on Atpα (Dme)
- Scn10a: implicated via orthology, IEA based on para (Dme)
- Mmp9: marker via orthology, IEA based on MMP9 (Hsa)
- Lgi1: implicated, IMP PMID:22589250; IMP (Lgi1<m1Kyo>) PMID:22589250
- Atp6v1b1: implicated via orthology, IEA based on Vha55 (Dme)
- Cstb (cystatin B): marker, IEP PMID:10792446
- Med11: implicated via orthology, IEA based on MED11 (Hsa)
- Actb: marker, IEP PMID:23237195
- Cdk5: implicated via orthology, IEA based on cdk-5 (Cel)
- Hcn2: marker, IEP PMID:15837575
- Grm8: implicated, IDA PMID:17940877; IDA PMID:17434465
- Gabrp: implicated via orthology, IEA based on unc-49 (Cel)
- Gstp1: marker, IEP PMID:22038365
- Chrna3: implicated, IMP PMID:15469883
- Gabrr2: implicated via orthology, IEA based on unc-49 (Cel)
- Arhgef25: implicated via orthology, IEA based on unc-73 (Cel)
- Tsc1: implicated via orthology, IEA based on TSC1 (Hsa)
- Kalrn: implicated via orthology, IEA based on unc-73 (Cel)
- Tnf: marker, IEP PMID:28303499 | implicated via orthology, IEA based on TNF (Hsa)
- Tbx1 (T-box transcription factor 1): implicated via orthology, IEA based on TBX1 (Hsa)
- Ppia: implicated, IDA PMID:20626060
- Slc24a3: implicated via orthology, IEA based on zyd (Dme)
- Zc4h2: implicated via orthology, IEA based on zc4h2 (Dre)
- Aldh5a1: implicated via orthology, IEA based on Aldh5a1 (Mmu)
- Pcsk1: marker, IEP PMID:9015327
- Atp1a4: implicated via orthology, IEA based on Atpα (Dme)
- Ank3 (ankyrin 3): implicated via orthology, IEA based on Ank2 (Dme)
- Ankh: marker, IEP PMID:12861042
- Lnpk: implicated via orthology, IEA based on LNPK (Hsa)
- Rab3c: implicated via orthology, IEA based on rab-3 (Cel)
- Grin2d: implicated via orthology, IEA based on Nmdar2 (Dme)
- Rgs7: marker, IEP PMID:12358788
- Ccdc88a: implicated via orthology, IEA based on CCDC88A (Hsa)
- Casp8: implicated, IMP PMID:11493022
- Wwox: implicated, IAGP (Wwox<lde>) PMID:17803050; IAGP (Wwox<lde>) PMID:18676360; IAGP (Wwox<lde>) PMID:19500159; 3 more
- Ifng (interferon gamma): marker, IEP PMID:19944569
- Lrp1b: implicated via orthology, IEA based on LRP1 (Dme)
- Capn1 (calpain 1): marker, IEP PMID:25924429
- Vip: marker, IEP PMID:20369387
- Sirt1: marker via orthology, IEA based on SIRT1 (Hsa) | marker, IEP PMID:23644113
- Slco5a1: implicated via orthology, IEA based on Oatp30B (Dme)
- Hspa5: marker, IEP PMID:25219120
- Erbb4: implicated, IDA PMID:22158510 | marker, IEP PMID:28350885
- Prkg1: implicated via orthology, IEA based on for (Dme)
- Pld1: marker, IEP PMID:15330336
- Unc13c: implicated via orthology, IEA based on unc-13 (Dme)
- Nudc: implicated via orthology, IEA based on nud-1 (Cel)
- Mtor: implicated via orthology, IEA based on MTOR (Hsa)
- Npy: implicated, IMP PMID:19038255 | marker, IEP PMID:15800380; IEP PMID:21915341
- Chkb: implicated via orthology, IEA based on CKI1 (Sce)
- Nde1: implicated via orthology, IEA based on nud-2 (Cel)
- Bche: implicated via orthology, IEA based on BCHE (Hsa)
- Nos3: implicated via orthology, IEA based on Nos (Dme)
- Vps50: implicated via orthology, IEA based on VPS50 (Hsa)
- Brd1: marker, IEP PMID:22675730
- Fcgr2a: implicated via orthology, IEA based on FCGR2A (Hsa)
- Kcnj11: marker, IEP PMID:18021373
- Atp6v0c: implicated via orthology, IEA based on VMA3 (Sce)
- Cacna1e: implicated via orthology, IEA based on cac (Dme)
- Alad: marker, IEP PMID:17320826
- Eef1a1-ps15: implicated via orthology, IEA based on TEF2 (Sce)
- Scn2b (sodium voltage-gated channel beta subunit 2): implicated, IDA PMID:9672387
- Slc38a2: marker, IEP PMID:21138736
- Becn1 (beclin 1): marker, IEP PMID:20838925; IEP PMID:23994218
- Arfgef1: implicated via orthology, IEA based on ARFGEF1 (Hsa)
- Grin2a: implicated via orthology, IEA based on Nmdar2 (Dme)
- Kcnb1: implicated via orthology, IEA based on KCNB1 (Hsa)
- Syt4: marker, IEP PMID:8872307
- Mthfs: implicated via orthology, IEA based on MTHFS (Hsa)
- Grm7: implicated via orthology, IEA based on GRM7 (Hsa)
- Mink1: implicated via orthology, IEA based on mig-15 (Cel)
- Dusp1: marker, IEP PMID:8626780; IEP PMID:8883936
- Atp12a: implicated via orthology, IEA based on Atpα (Dme)
- Chka: implicated via orthology, IEA based on CHKA (Hsa), CKI1 (Sce)
- Plp1: implicated, IAGP (Plp1<md>) PMID:2479544; IAGP PMID:2479544; IAGP PMID:434110
- Ywhaz: marker, IEP PMID:16981892
- Kcnh1: implicated via orthology, IEA based on eag (Dme)
- Mbd3: marker, IEP PMID:12123686
- Ngfr: marker, IEP PMID:12873743
- Slc13a2 (solute carrier family 13 member 2): implicated via orthology, IEA based on Indy (Dme)
- Prickle1: marker, IEP PMID:21905079 | implicated via orthology, IEA based on pk (Dme)
- Slc1a6 (solute carrier family 1 member 6): implicated via orthology, IEA based on Eaat1 (Dme)
- Slc38a1: marker, IEP PMID:21138736
- Gja1: marker, IEP PMID:14622215
- Ccl5 (C-C motif chemokine ligand 5): marker, IEP PMID:20940264
- Slc38a3: marker, IEP PMID:21138736
- Flna: marker via orthology, IEA based on FLNA (Hsa)
- Epo: implicated, IDA PMID:23518641
- Rab3a: implicated via orthology, IEA based on rab-3 (Cel)
- Wfs1: marker, IEP PMID:19799711
- Gapdh (glyceraldehyde-3-phosphate dehydrogenase): marker, IEP PMID:30143487
- Casp12 (caspase 12): marker, IEP PMID:18675883
- Sv2a: implicated, IMP PMID:27265781; IMP (Sv2a<m1Kyo>) PMID:27265781 | implicated via orthology, IEA based on sv2a (Dre)
- Sbf2: implicated via orthology, IEA based on Sbf (Dme)
- Hrh3: implicated, IDA PMID:15319804
- Kcna5: implicated via orthology, IEA based on Sh (Dme)
- Nrcam: implicated via orthology, IEA based on Nrg (Dme)
- Nqo1: marker, IEP PMID:14991562
- App (amyloid beta precursor protein): implicated via orthology, IEA based on APP (Hsa)
- Glul: implicated, IDA PMID:21935729
- Scn4a: implicated via orthology, IEA based on para (Dme)
- Pdyn: marker, IEP PMID:7898641; IEP PMID:8528458; IEP PMID:10691294
- Drd2: implicated via orthology, IEA based on DRD2 (Hsa)
- Syt10: marker, IEP PMID:9122248
- Il6st: marker, IEP PMID:14597225
- Abcb1b: implicated, IDA PMID:15380564 | implicated via orthology, IEA based on ABCB1 (Hsa)
- Map4k4: implicated via orthology, IEA based on mig-15 (Cel)
- Cox7a2l: implicated via orthology, IEA based on COX7A (Dme)
- Stx1b: implicated via orthology, IEA based on stx1b (Dre)
- Map1b (microtubule-associated protein 1B): marker, IEP PMID:11395167; IEP PMID:12598335
- Kif4b: implicated via orthology, IEA based on Klp3A (Dme)
- Slc31a1: implicated via orthology, IEA based on SLC31A1 (Hsa)
- Kcna2: implicated via orthology, IEA based on Sh (Dme)
- Snap23: implicated via orthology, IEA based on Snap25 (Dme)
- Strada: implicated via orthology, IEA based on strada (Dre)
- Polg: implicated via orthology, IEA based on POLG (Hsa)
- Msh2: marker, IEP PMID:10625070
- Pgf: marker via orthology, IEA based on PGF (Hsa)
- Snap25: implicated via orthology, IEA based on Snap25 (Dme)
- Gabrd: implicated via orthology, IEA based on unc-49 (Cel)
- Vdac1 (voltage-dependent anion channel 1): implicated, IDA PMID:17893921
- Abcc8: marker, IEP PMID:18021373
- Kcnk18: implicated via orthology, IEA based on sand (Dme)
- Kcnh7: implicated via orthology, IEA based on sei (Dme)
- Pld2: marker, IEP PMID:15330336
- Prickle2: implicated via orthology, IEA based on pk (Dme)
- Cacna1a: implicated via orthology, IEA based on cac (Dme)
- Endog: marker, IEP PMID:20077427
- Kcna7: implicated via orthology, IEA based on Sh (Dme)
- Kcna4: implicated via orthology, IEA based on Sh (Dme)
- Rtn4 (reticulon 4): marker, IEP PMID:17439704

Disease: epilepsy
A brain disease that is characterized by the occurrance of at least two unprovoked seizures resulting from a persistent epileptogenic abnormality of the brain that is able to spontaneously generate paroxysmal activity and typically manifested by sudden brief episodes of altered or diminished consciousness, involuntary movements, or convulsions.
Identifier: DOID:1826
Synonyms: aura; auras; awakening epilepsy; convulsions; cryptogenic epilepsies; cryptogenic epilepsy
Parent terms: is a brain disease
Child terms with annotated genes: Borjeson-Forssman-Lehmann syndrome (1); electroclinical syndrome (228); Baraitser-Winter syndrome (9); salt and pepper syndrome (1); Pitt-Hopkins syndrome (5); MEHMO syndrome (2); syndromic X-linked intellectual disability Hedera type (2); Christianson syndrome (1); autosomal dominant intellectual developmental disorder 60 with seizures (1); neurodevelopmental disorder with hypotonia, stereotypic hand movements, and impaired language (1); stress-induced childhood-onset neurodegeneration with variable ataxia and seizures (2); neurodevelopmental disorder with language delay and seizures (2); polyhydramnios, megalencephaly, and symptomatic epilepsy (1); neurodevelopmental disorder with hypotonia and speech delay (1); neurodevelopmental disorder with hypotonia, language delay, and skeletal defects with or without seizures (1); Halperin-Birk syndrome (2); neurodevelopmental disorder with seizures and gingival overgrowth (1); neurodevelopmental disorder with seizures, hypotonia, and variable spasticity (1); cerebellar atrophy, developmental delay, and seizures (1); cerebellar atrophy with seizures and variable developmental delay (1); neurodevelopmental disorder with ataxia and brain abnormalities (1); neurodevelopmental disorder with seizures and joint laxity (1); neurodevelopmental disorder with seizures, spastic tetraparesis, and vision impairment (1); microcephaly, epilepsy, and diabetes syndrome (2); autosomal recessive spinocerebellar ataxia 12 (1); developmental delay and seizures with or without movement abnormalities (1); microcephaly, growth deficiency, seizures, and brain malformations (1); complex cortical dysplasia with other brain malformations 15 (1); neurodevelopmental disorder with regression, abnormal movements, loss of speech, and seizures (3); intellectual developmental disorder with autistic features and language delay, with or without seizures (2); branched-chain keto acid dehydrogenase kinase deficiency (1); pyridoxamine 5'-phosphate oxidase deficiency (1); Kohlschutter-Tonz syndrome (17); KINSSHIP syndrome (1); visual epilepsy (44); status epilepticus (121); generalized epilepsy (54); focal epilepsy (76); Drug Resistant Epilepsy (2); Myoclonic Epilepsies (68); Glycosylphosphatidylinositol Deficiency (10); Febrile Seizures (19); early-onset epilepsy (4); Epilepsy, X-linked, with or without impaired intellectual development and dysmorphic features (1)
